# disorder of sexual development

Organism: Rattus norvegicus
Source: Alliance of Genome Resources disease annotations
Evidence codes: IEA electronic annotation

A gonadal disease that is characterized by atypical development of chromosomal, gonadal, or anatomic sex.

Associated genes (3):
- Amh (anti-Mullerian hormone): implicated via orthology, IEA based on AMH (Hsa)
- Cyp19a1 (cytochrome P450, family 19, subfamily a, polypeptide 1): implicated via orthology, IEA based on cyp19a1a (Dre)
- Hsd17b3 (hydroxysteroid (17-beta) dehydrogenase 3): implicated via orthology, IEA based on HSD17B3 (Hsa)

Further genes annotated to more specific terms (113):
Adamts16, Akp3, Akr1c1, Akr1c12l1, Akr1c13, Akr1c14, Akr1c19, Akr1c2, Akr1c3l1, Alpi, Alpl, Alpp, Alx4, Amhr2, Anxa5, Ar, Bmp15, Casp3, Cbx2, Clpp, Colec11, Cyb5a, Cyp11a1, Cyp11b1, Cyp11b2,
Cyp11b3, Cyp17a1, Cyp21a1, Dap3, Dhh, Dhx37, Dlc1, Eral1, Esr1, Esr2, Fancl, Fas, Fgfr1, Fkbp4, Fshr, Gata4, Gfer, H6pd, Hars1, Hars2, Hdac8, Hhat, Hoxd13, Hrob, Hsd11b1,
Hsd17b12, Hsd17b4, Hsd3b2, Hsd3b3, Hsd3b5, Hsd3b5-ps1, Hsdl1, Hsf1, Htra2, Igf1, Igf1r, Igfals, Igfbp3, Il6st, Insl3, Kat7, Kdm5a, Lars2, Las1l, Lhcgr, Lmna, Map3k1, Mcm9, Mrps22, Msx1,
Ngf, Nr0b1, Nr2f2, Nr5a1, Nsmf, Nup107, Pax6, Pole, Pomc, Por, Pparg, Prl3c1, Prok2, Prokr2, Psmc3ip, Ren, Rxfp2, Sohlh1, Sox10, Sox9, Spidr, Sry, Sry3A, Star, Stard13,
Stard8, Sts, Syne2, Tspyl1, Twnk, Vdr, Wdr11, Wfdc17, Wnt4, Wt1, Zfpm2, Zmat2, Zswim7

Identifier: DOID:1923
Synonyms: ambiguous genitalia; disorder of sexual differentiation; Disorders of Sex Development; disorders of sexual development; genital ambiguities; Genital Ambiguity
Parent terms: is a gonadal disease; is a Urogenital Abnormalities
Child terms with annotated genes: Mullerian aplasia and hyperandrogenism (1); methemoglobinemia and ambiguous genitalia (1); cryptorchidism (25); hyperandrogenism (7); gynecomastia (7); gonadal dysgenesis (52); pseudohermaphroditism (7); androgen insensitivity syndrome (3); Adrenogenital Syndrome (23); Sex Chromosome Disorders of Sex Development (3); 46, XY Disorders of Sex Development (40); 46, XX Disorders of Sex Development (24); Ovotesticular Disorders of Sex Development (2)
